Gene set: Human papillomavirus type 88 E7 protein
Species: Homo sapiens
Database: Enrichr library Virus-Host PPI P-HIPSTer 2020
Set type: human proteins that interact, or are predicted to interact, with a virus or viral protein
Resource: http://phipster.org/

Genes (23):
- SQSTM1 (sequestosome 1)
- MSN (moesin)
- BRCA1 (BRCA1 DNA repair associated)
- STAT3 (signal transducer and activator of transcription 3)
- VCAM1 (vascular cell adhesion molecule 1)
- FN1 (fibronectin 1)
- SRC (SRC proto-oncogene, non-receptor tyrosine kinase)
- SUMO1 (small ubiquitin like modifier 1)
- SUMO2 (small ubiquitin like modifier 2)
- SMAD3 (SMAD family member 3)
- ATM (ATM serine/threonine kinase)
- ELAVL1 (ELAV like RNA binding protein 1)
- UBC (ubiquitin C)
- GRB2 (growth factor receptor bound protein 2)
- ESR1 (estrogen receptor 1)
- DPPA5 (developmental pluripotency associated 5)
- EGFR (epidermal growth factor receptor)
- PFAS (phosphoribosylformylglycinamidine synthase)
- EZR (ezrin)
- VARS1 (valyl-tRNA synthetase 1)
- UBD (ubiquitin like modifier D)
- RAD23B (RAD23 nucleotide excision repair protein B)
- CDK2 (cyclin dependent kinase 2)
